Organism: Drosophila melanogaster
Source: FlyBase signaling pathways

Members (43):
nmo mir-313 sgg Duba mir-310 Roc1a nej phyl mir-8 Cdc16 RanBP3 mir-311 Cul1 HUWE1 gro lic Apc Rho1 CtBP nord dx Bili mir-312 Sulf1 Notum
SoxN CkIalpha TER94 slmb otk SkpA Cow tum Mmp2 pbl aop Lmpt nkd Sin3A pav Apc2 Coop Axn

Pathway: Negative regulators of wnt-tcf signaling pathway (WNT-TCFN)
Identifier: FBgg0000891
Parent terms: subgroup of Wnt-tcf signaling pathway (WNT-TCF)
